Organism: Rattus norvegicus
Source: Gene Ontology annotations
Aspect: biological process
Evidence codes: IDA direct assay; IEP expression pattern; IMP mutant phenotype; ISO sequence orthology

Genes annotated directly (12):
- Apaf1 (apoptotic peptidase activating factor 1): involved in, IMP PMID:18197610
- Bnip3 (BCL2 interacting protein 3): involved in, IMP PMID:12226479
- Ctf1 (cardiotrophin 1): involved in, ISO
- Dynlt1 (dynein light chain Tctex-type 1): involved in, IMP PMID:22164227
- Gnb1 (G protein subunit beta 1): acts upstream of or within, IDA PMID:19723622
- Gngt1 (G protein subunit gamma transducin 1): acts upstream of or within, IDA PMID:19723622
- Hsp90aa1 (heat shock protein 90 alpha family class A member 1): involved in, IEP PMID:21620734
- Mir208a (microRNA 208a): involved in, IMP PMID:26861724
- Nol3 (nucleolar protein 3): involved in, ISO
- Nrg1 (neuregulin 1): involved in, IEP PMID:32828943
- Rps6ka2 (ribosomal protein S6 kinase A2): acts upstream of or within, ISO
- Sirt1 (sirtuin 1): involved in, IMP PMID:16207712

GO term: cardiac muscle cell apoptotic process
A form of programmed cell death induced by external or internal signals that trigger the activity of proteolytic caspases, whose actions dismantle a cardiac muscle cell and result in its death. Cardiac muscle cells are striated muscle cells that are responsible for heart contraction.
Identifier: GO:0010659
Parent terms: is a striated muscle cell apoptotic process
